microRNA set: nucleotide biosynthetic process
Species: Homo sapiens
Database: miEAA, miRPathDB GO Biological process mature

microRNAs (7):
- hsa-miR-10a-5p
- hsa-miR-34a-5p
- hsa-let-7b-5p
- hsa-miR-324-5p
- hsa-miR-223-3p
- hsa-miR-744-5p
- hsa-miR-7114-5p
